Organism: Homo sapiens
Source: Harmonizome dataset GeneRIF Biological Term Annotations
Set type: biological term
Association: gene-biological term associations from literature-supported statements describing functions of genes
Measurement: association by literature curation

Genes (40):
- BCAR1 (BCAR1 scaffold protein, Cas family member)
- BCAR3 (BCAR3 adaptor protein, NSP family member)
- BCAR4 (breast cancer anti-estrogen resistance 4)
- BECN1 (beclin 1)
- BRCA1 (BRCA1 DNA repair associated)
- CCND1 (cyclin D1)
- CCNE1 (cyclin E1)
- CLU (clusterin)
- E2F1 (E2F transcription factor 1)
- EGFR (epidermal growth factor receptor)
- ESR1 (estrogen receptor 1)
- ESR2 (estrogen receptor 2)
- HOXC10 (homeobox C10)
- HSPA5 (heat shock protein family A (Hsp70) member 5)
- IGF1R (insulin like growth factor 1 receptor)
- IGFBP2 (insulin like growth factor binding protein 2)
- IRF1 (interferon regulatory factor 1)
- KISS1 (KiSS-1 metastasis suppressor)
- KISS1R (KISS1 receptor)
- MED1 (mediator complex subunit 1)
- MIR221 (microRNA 221)
- MIR222 (microRNA 222)
- MYC (MYC proto-oncogene, bHLH transcription factor)
- NCOA3 (nuclear receptor coactivator 3)
- NEDD8 (NEDD8 ubiquitin like modifier)
- NEWENTRY
- NFKB1 (nuclear factor kappa B subunit 1)
- PHLDA1 (pleckstrin homology like domain family A member 1)
- PRKCD (protein kinase C delta)
- RB1 (RB transcriptional corepressor 1)
- RELA (RELA proto-oncogene, NF-kB subunit)
- RET (ret proto-oncogene)
- RRAS (RAS related)
- SH2D3A (SH2 domain containing 3A)
- SH2D3C (SH2 domain containing 3C)
- TAB2 (TGF-beta activated kinase 1 (MAP3K7) binding protein 2)
- TFF3 (trefoil factor 3)
- TGFB1 (transforming growth factor beta 1)
- WT1 (WT1 transcription factor)
- XBP1 (X-box binding protein 1)

Gene list: antiestrogen
